eye disease
Xenopus tropicalis, Alliance of Genome Resources disease annotations

An eye and adnexa disease that is located in the eye.

Identifier: DOID:5614
Synonyms: eye diseases; eye disorder
Parent terms: is a sensory system disease
Child terms with annotated genes: Cogan syndrome (2); agenesis of corpus callosum, cardiac, ocular, and genital syndrome (1); corneal disease (125); leprosy (27); amblyopia (5); microphthalmia (43); lens disease (201); scleral disease (3); globe disease (5); ocular motility disease (78); visual pathway disease (42); lacrimal apparatus disease (85); blindness (43); Marfan syndrome (32); glaucoma (129); optic nerve disease (180); pupil disease (4); uveal disease (230); conjunctival disease (68); eyelid disease (58); retinal disease (650); ocular hypotension (1); fundus dystrophy (215); Vision Disorders (75); eye adnexa disease (90); Eye Manifestations (1); Ocular Neovascularization (10); Hereditary Eye Diseases (398); Eye Neoplasms (30); Eye Hemorrhage (1); Eye Infections (17); Eye Abnormalities (138); ocular hypertension (148); orbital disease (90); vitreous disease (18); eye degenerative disease (397); refractive error (55)
Further genes annotated only to more specific terms: 1417
Evidence codes: IEA electronic annotation

Associated genes (35):
- col18a1 (collagen type XVIII alpha 1): implicated via orthology, IEA based on COL18A1 (Hsa)
- col2a1 (collagen, type II, alpha 1): implicated via orthology, IEA based on COL2A1 (Hsa)
- col5a2 (collagen, type V, alpha 2): implicated via orthology, IEA based on COL5A2 (Hsa)
- ctns (cystinosin, lysosomal cystine transporter): implicated via orthology, IEA based on CTNS (Hsa)
- eya1 (EYA transcriptional coactivator and phosphatase 1): implicated via orthology, IEA based on eya (Dme)
- eya2 (EYA transcriptional coactivator and phosphatase 2): implicated via orthology, IEA based on eya (Dme)
- eya3 (EYA transcriptional coactivator and phosphatase 3): implicated via orthology, IEA based on eya (Dme)
- eya4 (EYA transcriptional coactivator and phosphatase 4): implicated via orthology, IEA based on eya (Dme)
- f2 (coagulation factor II, thrombin): implicated via orthology, IEA based on F2 (Hsa)
- fgf2 (fibroblast growth factor 2): marker via orthology, IEA based on Fgf2 (Rno)
- fgfr1 (fibroblast growth factor receptor 1): implicated via orthology, IEA based on FGFR1 (Hsa)
- hk1 (hexokinase 1): implicated via orthology, IEA based on HK1 (Hsa)
- il10 (interleukin 10): implicated via orthology, IEA based on Il10 (Rno)
- il18 (interleukin 18 gene 1): implicated via orthology, IEA based on IL18 (Hsa)
- il1b (interleukin 1 beta): implicated via orthology, IEA based on IL1B (Hsa)
- LOC100485927 (toll-like receptor 2 type-2): marker via orthology, IEA based on TLR2 (Hsa)
- LOC100496716 (interleukin-18): implicated via orthology, IEA based on IL18 (Hsa)
- LOC101731116: implicated via orthology, IEA based on RGS9 (Hsa)
- LOC105946938 (interleukin-1 beta-like): implicated via orthology, IEA based on IL1B (Hsa)
- mmp19 (matrix metallopeptidase 19): implicated via orthology, IEA based on MMP19 (Hsa)
- mthfr (methylenetetrahydrofolate reductase (NAD(P)H)): implicated via orthology, IEA based on MTHFR (Hsa)
- myrf (myelin regulatory factor): implicated via orthology, IEA based on myrf (Dre)
- ndp (norrin cystine knot growth factor NDP): implicated via orthology, IEA based on NDP (Hsa)
- neo1 (neogenin 1): marker via orthology, IEA based on Neo1 (Rno)
- pax6 (paired box 6): implicated via orthology, IEA based on PAX6 (Hsa), Pax6 (Rno)
- pparg (peroxisome proliferator activated receptor gamma): marker via orthology, IEA based on Pparg (Rno)
- rbp4 (retinol binding protein 4): implicated via orthology, IEA based on RBP4 (Hsa)
- rgma (repulsive guidance molecule BMP co-receptor a): marker via orthology, IEA based on Rgma (Rno)
- rp1l1 (retinitis pigmentosa 1 like 1): implicated via orthology, IEA based on rp1l1a (Dre)
- sox2 (SRY-box 2): implicated via orthology, IEA based on SOX2 (Hsa)
- stra6 (signaling receptor and transporter of retinol STRA6): implicated via orthology, IEA based on STRA6 (Hsa)
- timp3 (TIMP metallopeptidase inhibitor 3): implicated via orthology, IEA based on TIMP3 (Hsa)
- tlr2 (toll like receptor 2): marker via orthology, IEA based on TLR2 (Hsa)
- tlr3 (toll like receptor 3): marker via orthology, IEA based on TLR3 (Hsa)
- tnf (tumor necrosis factor): marker via orthology, IEA based on TNF (Hsa)
